Gene list: mRNA polyadenylation (GO:0006378)
Species: Drosophila melanogaster
Database: FlyEnrichr library GO Biological Process 2018
Set type: genes annotated to a Gene Ontology biological process

Genes (24):
- bsf (bicoid stability factor)
- cbc (crowded by cid)
- Clp (Clipper)
- Cpsf100 (Cleavage and polyadenylation specificity factor 100)
- Cpsf160 (Cleavage and polyadenylation specificity factor 160)
- Cpsf73 (Cleavage and polyadenylation specificity factor 73)
- Fip1 (Factor interacting with poly(A) polymerase 1)
- hrg (hiiragi)
- IntS11 (Integrator 11)
- IntS9 (Integrator 9)
- MTPAP (mitochondrial poly(A) polymerase)
- nanos (nanos)
- orb (oo18 RNA-binding protein)
- Pabp2 (Pabp2)
- Pcf11 (Pcf11 cleavage and polyadenylation factor subunit)
- Rrp6 (Rrp6)
- sbr (small bristles)
- Ssu72 (Ssu72 CTD phosphatase)
- Suv3 (Suv3 helicase)
- Sym (Symplekin)
- Trf4-1 (Topoisomerase related function 4-1)
- Trf4-2 (Topoisomerase related function 4-2)
- wisp (wispy)
- ZC3H3 (ZC3H3)
